Organism: Arabidopsis thaliana
Source: Gene Ontology annotations
Aspect: biological process
Evidence codes: IMP mutant phenotype

Genes annotated directly (1):
- SAMDC (S-adenosylmethionine decarboxylase): acts upstream of or within, IMP PMID:21245466

Further genes annotated to more specific terms (3):
- PMH1 (putative mitochondrial RNA helicase 1)
- TOM1 (tobamovirus multiplication 1)
- TOM3 (tobamovirus multiplication protein 3)

GO term: viral genome replication
Any process involved directly in viral genome replication, including viral nucleotide metabolism.
Identifier: GO:0019079
Parent terms: is a viral process; part of viral life cycle
Child terms with annotated genes: viral RNA genome replication (1); viral replication complex formation and maintenance (2)
